regulation of DNA-templated DNA replication
Caenorhabditis elegans, Gene Ontology annotations

Any process that modulates the rate, frequency, or extent of DNA-templated DNA replication, the process in which new strands of DNA are synthesized.

Identifier: GO:0090329
Synonyms: regulation of DNA-dependent DNA replication
Parent terms: is a regulation of DNA replication
Regulates: regulates DNA-templated DNA replication
Child terms with annotated genes: regulation of DNA-templated DNA replication initiation (1); regulation of DNA endoreduplication (6); regulation of mitochondrial DNA replication (1); negative regulation of DNA-templated DNA replication (4); positive regulation of DNA-templated DNA replication (4)
Aspect: biological process
Evidence codes: IGI genetic interaction; IMP mutant phenotype

Genes annotated directly (2):
- fcd-2 (FANCD2): involved in, IGI with dog-1 PMID:18086896
- dog-1 (Helicase ATP-binding domain-containing protein): involved in, IGI with fcd-2 PMID:18086896; IMP PMID:18086896

Further genes annotated to more specific terms (10):
cki-1, tim-1, dbl-1, lon-1, cdk-4, lin-35, cdt-1, tipn-1, cyd-1, mtss-1
